TG(18:1(11Z)/20:3(5Z,8Z,11Z)/20:3(5Z,8Z,11Z))
Homo sapiens, Harmonizome dataset HMDB Metabolites of Enzymes

Link: http://www.hmdb.ca/metabolites/HMDB49327
Set type: metabolite
Association: protein-metabolite associations by manual literature curation
Measurement: association by literature curation

Genes (34):
APOA1 APOA4 APOA5 APOB APOC3 APOE CD36 CEL CES1 CETP CPT1A CPT1B CPT2 DGAT1 DGAT2 LIPA LIPC LIPE LIPF LIPG LPL MGLL MOGAT1 MOGAT2 MOGAT3
MTTP P4HB PLB1 PNLIP PNLIPRP1 PNLIPRP2 PNPLA3 PNPLA4 SLC27A1
